# Human adenovirus 14 IVa2 protein (gene: IVa2)

Organism: Homo sapiens
Source: Enrichr library Virus-Host PPI P-HIPSTer 2020
Set type: human proteins that interact, or are predicted to interact, with a virus or viral protein
Resource: http://phipster.org/

Genes (64):
- ABCB5 (ATP binding cassette subfamily B member 5)
- ABCG2 (ATP binding cassette subfamily G member 2 (JR blood group))
- ABCC2 (ATP binding cassette subfamily C member 2)
- BRCA1 (BRCA1 DNA repair associated)
- UBC (ubiquitin C)
- HSPA4 (heat shock protein family A (Hsp70) member 4)
- APP (amyloid beta precursor protein)
- ABCE1 (ATP binding cassette subfamily E member 1)
- ABCA2 (ATP binding cassette subfamily A member 2)
- ABCC5 (ATP binding cassette subfamily C member 5)
- ABCA12 (ATP binding cassette subfamily A member 12)
- ABCA13 (ATP binding cassette subfamily A member 13)
- ABCA3 (ATP binding cassette subfamily A member 3)
- ABCF3 (ATP binding cassette subfamily F member 3)
- ATM (ATM serine/threonine kinase)
- NEDD8 (NEDD8 ubiquitin like modifier)
- TAP1 (transporter 1, ATP binding cassette subfamily B member)
- ABCD2 (ATP binding cassette subfamily D member 2)
- ABCC3 (ATP binding cassette subfamily C member 3)
- RAD23B (RAD23 nucleotide excision repair protein B)
- ABCF2 (ATP binding cassette subfamily F member 2)
- ABCC9 (ATP binding cassette subfamily C member 9)
- ABCG8 (ATP binding cassette subfamily G member 8)
- STAT1 (signal transducer and activator of transcription 1)
- ABCC10 (ATP binding cassette subfamily C member 10)
- ABCA7 (ATP binding cassette subfamily A member 7)
- SUMO2 (small ubiquitin like modifier 2)
- TAP2 (transporter 2, ATP binding cassette subfamily B member)
- TK1 (thymidine kinase 1)
- ABCB1 (ATP binding cassette subfamily B member 1)
- ISG15 (ISG15 ubiquitin like modifier)
- SRC (SRC proto-oncogene, non-receptor tyrosine kinase)
- ABCC1 (ATP binding cassette subfamily C member 1 (ABCC1 blood group))
- CFTR (CF transmembrane conductance regulator)
- ABCG1 (ATP binding cassette subfamily G member 1)
- BAG3 (BAG cochaperone 3)
- SQSTM1 (sequestosome 1)
- UBD (ubiquitin like modifier D)
- HSPA5 (heat shock protein family A (Hsp70) member 5)
- VCP (valosin containing protein)
- ABCB9 (ATP binding cassette subfamily B member 9)
- TERF2 (telomeric repeat binding factor 2)
- FN1 (fibronectin 1)
- ABCA10 (ATP binding cassette subfamily A member 10)
- ABCB4 (ATP binding cassette subfamily B member 4)
- ABCC6 (ATP binding cassette subfamily C member 6)
- ABCC8 (ATP binding cassette subfamily C member 8)
- ABCC12 (ATP binding cassette subfamily C member 12)
- SUMO1 (small ubiquitin like modifier 1)
- GRB2 (growth factor receptor bound protein 2)
- UBB (ubiquitin B)
- ABCA9 (ATP binding cassette subfamily A member 9)
- ABCA6 (ATP binding cassette subfamily A member 6)
- ABCA1 (ATP binding cassette subfamily A member 1)
- EZR (ezrin)
- ESR1 (estrogen receptor 1)
- ABCC11 (ATP binding cassette subfamily C member 11)
- UBQLN1 (ubiquilin 1)
- OPA1 (OPA1 mitochondrial dynamin like GTPase)
- ABCB8 (ATP binding cassette subfamily B member 8)
- ABCA8 (ATP binding cassette subfamily A member 8)
- CDK2 (cyclin dependent kinase 2)
- CSNK2A1 (casein kinase 2 alpha 1)
- ABCB11 (ATP binding cassette subfamily B member 11)
